GO term: box H/ACA sno(s)RNA 3'-end processing
Species: Caenorhabditis elegans
Database: Gene Ontology annotations
Description: Any process involved in forming the mature 3' end of a box H/ACA RNA molecule.
Identifier: GO:0000495
Synonyms: box H/ACA RNA 3' end processing
Parent terms: is a sno(s)RNA 3'-end processing; is a box H/ACA sno(s)RNA processing
Aspect: biological process
Evidence codes: IBA biological aspect of ancestor

Genes annotated directly (1):
- dkc-1 (Putative H/ACA ribonucleoprotein complex subunit 4): involved in, IBA
